GO term: positive regulation of intracellular protein transport
Species: Mus musculus
Database: Gene Ontology annotations
Description: Any process that activates or increases the frequency, rate or extent of the directed movement of proteins within cells.
Identifier: GO:0090316
Parent terms: is a positive regulation of intracellular transport; is a regulation of intracellular protein transport; is a positive regulation of protein transport
Regulates: positively regulates intracellular protein transport
Child terms with annotated genes: positive regulation of protein import into nucleus (57); positive regulation of protein export from nucleus (22); positive regulation of axo-dendritic protein transport (1); positive regulation of endosome to plasma membrane protein transport (3)
Aspect: biological process
Evidence codes: IDA direct assay; IEA electronic annotation; IMP mutant phenotype; ISO sequence orthology; ISS sequence or structural similarity

Genes annotated directly (10):
- Chrm1 (cholinergic receptor, muscarinic 1, CNS): involved in, ISO; IEA
- Dctn1 (dynactin 1): involved in, ISS
- Ice1 (interactor of little elongation complex ELL subunit 1): involved in, IEA; ISO
- Kif20b (kinesin family member 20B): involved in, IMP PMID:23864681
- Oaz1 (ornithine decarboxylase antizyme 1): involved in, IDA PMID:19449338
- Oaz2 (ornithine decarboxylase antizyme 2): involved in, IDA PMID:19449338
- Oaz3 (ornithine decarboxylase antizyme 3): involved in, IDA PMID:19449338
- Rufy3 (RUN and FYVE domain containing 3): involved in, IDA PMID:24720729
- Tenm1 (teneurin transmembrane protein 1): involved in, ISS
- Vamp2 (vesicle-associated membrane protein 2): acts upstream of or within, IMP PMID:18227281

Genes annotated directly: involved in, ISS; ISO (7):
- Cep131 (centrosomal protein 131)
- Cep290 (centrosomal protein 290)
- Pcnt (pericentrin (kendrin))
- Pdcd10 (programmed cell death 10)
- Plk3 (polo like kinase 3)
- Rab29 (RAB29, member RAS oncogene family)
- Tpr (translocated promoter region, nuclear basket protein)

Genes annotated directly: involved in, ISO (5):
Ergic3 Kif5b Asph Kif3a Cdc42

Genes annotated directly: involved in, ISS; IEA; ISO (5):
- Prr5l (proline rich 5 like)
- Pcm1 (pericentriolar material 1)
- Ripor1 (RHO family interacting cell polarization regulator 1)
- B3gat3 (beta-1,3-glucuronyltransferase 3)
- Zfand1 (zinc finger, AN1-type domain 1)

Further genes annotated to more specific terms (76):
- 1700009N14Rik (RIKEN cDNA 1700009N14 gene)
- Akap5 (A kinase anchor protein 5)
- Akt1 (Akt serine/threonine kinase 1)
- Anp32b (acidic nuclear phosphoprotein 32 family member B)
- Bag3 (BCL2-associated athanogene 3)
- Brca1 (breast cancer 1, early onset)
- Camk1 (calcium/calmodulin-dependent protein kinase I)
- Camk4 (calcium/calmodulin-dependent protein kinase IV)
- Cdh1 (cadherin 1)
- Cdk1 (cyclin dependent kinase 1)
- Chp2 (calcineurin-like EF hand protein 2)
- Commd1 (COMM domain containing 1)
- Ctdspl2 (CTD small phosphatase like 2)
- Dmap1 (DNA methyltransferase 1-associated protein 1)
- Ect2 (epithelial cell transforming 2)
- Efcab7 (EF-hand calcium binding domain 7)
- Emd (emerin)
- Ep300 (E1A binding protein p300)
- Fam170a (family with sequence similarity 170, member A)
- Flna (filamin, alpha)
- Gas6 (growth arrest specific 6)
- Gli3 (GLI-Kruppel family member GLI3)
- Gper1 (G protein-coupled estrogen receptor 1)
- Gsk3b (glycogen synthase kinase 3 beta)
- Hcls1 (hematopoietic cell specific Lyn substrate 1)
- Hdac3 (histone deacetylase 3)
- Hsp90aa1 (heat shock protein 90, alpha (cytosolic), class A member 1)
- Hsp90ab1 (heat shock protein 90 alpha (cytosolic), class B member 1)
- Hyal2 (hyaluronoglucosaminidase 2)
- Ifng (interferon gamma)
- Il6 (interleukin 6)
- Ipo5 (importin 5)
- Jak2 (Janus kinase 2)
- Jup (junction plakoglobin)
- Lep (leptin)
- Mapk1 (mitogen-activated protein kinase 1)
- Mapk14 (mitogen-activated protein kinase 14)
- Mavs (mitochondrial antiviral signaling protein)
- Mdm2 (MDM2 proto-oncogene)
- Mllt6 (myeloid/lymphoid or mixed-lineage leukemia; translocated to, 6)
- Nutf2 (nuclear transport factor 2)
- Pik3r1 (phosphoinositide-3-kinase regulatory subunit 1)
- Pik3r2 (phosphoinositide-3-kinase regulatory subunit 2)
- Ppm1a (protein phosphatase 1A, magnesium dependent, alpha isoform)
- Prkaca (protein kinase, cAMP dependent, catalytic, alpha)
- Prkcd (protein kinase C, delta)
- Prkcq (protein kinase C, theta)
- Prkd1 (protein kinase D1)
- Prpf4b (pre-mRNA processing factor 4B)
- Psen1 (presenilin 1)
- Ptgs2 (prostaglandin-endoperoxide synthase 2)
- Ptpn22 (protein tyrosine phosphatase, non-receptor type 22 (lymphoid))
- Ptpn5 (protein tyrosine phosphatase, non-receptor type 5)
- Ran (RAN, member RAS oncogene family)
- Rapgef3 (Rap guanine nucleotide exchange factor (GEF) 3)
- Rasl2-9 (RAS-like, family 2, locus 9)
- Rbm22 (RNA binding motif protein 22)
- Sfn (stratifin)
- Shh (sonic hedgehog signaling molecule)
- Sirt6 (sirtuin 6)
- Smo (smoothened, frizzled class receptor)
- Tardbp (TAR DNA binding protein)
- Tek (TEK receptor tyrosine kinase)
- Tgfb1 (transforming growth factor, beta 1)
- Tnfrsf1a (tumor necrosis factor receptor superfamily, member 1a)
- Trim28 (tripartite motif-containing 28)
- Uaca (uveal autoantigen with coiled-coil domains and ankyrin repeats)
- Ubr5 (ubiquitin protein ligase E3 component n-recognin 5)
- Wipf1 (WAS/WASL interacting protein family, member 1)
- Xbp1 (X-box binding protein 1)
- Xpo4 (exportin 4)
- Ywhae (tyrosine 3-monooxygenase/tryptophan 5-monooxygenase activation protein, epsilon polypeptide)
- Zc3h12a (zinc finger CCCH type containing 12A)
- Zdhhc2 (zinc finger, DHHC domain containing 2)
- Zic1 (zinc finger protein of the cerebellum 1)
- Zpr1 (ZPR1 zinc finger)
